Organism: Rattus norvegicus
Source: Rat Genome Database disease ontology annotations
Evidence codes: ISO sequence orthology

Genes annotated directly (1):
- Pan2 (poly(A) specific ribonuclease subunit PAN2): ISO from ClinVar; ISO from OMIM

Disease: developmental delay with variable cardiac and renal congenital anomalies and dysmorphic facies
An autosomal recessive intellectual developmental disorder characterized by congenital anomalies that mainly affect the cardiac and/or renal systems, dysmorphic craniofacial features apparent from birth, and mild to moderate neurodevelopmental delay, usually with hypotonia, delayed walking, impaired intellectual development, and poor speech acquisition, that has material basis in homozygous mutation in the PAN2 gene on chromosome 12q13.
Identifier: DOID:0070712
Synonyms: DEDCRF; DEVELOPMENTAL DELAY WITH VARIABLE CARDIAC AND RENAL CONGENITAL ANOMALIES AND DYSMORPHIC FACIES
Parent terms: is a autosomal recessive intellectual developmental disorder
